Gene set: Integrin alphav-beta6 complex
Species: Homo sapiens
Database: Enrichr library Jensen COMPARTMENTS
Set type: proteins located in a subcellular compartment
Resource: http://compartments.jensenlab.org/

Genes (43):
- ABCB4 (ATP binding cassette subfamily B member 4)
- CARS1 (cysteinyl-tRNA synthetase 1)
- CD247 (CD247 molecule)
- CFAP97 (cilia and flagella associated protein 97)
- CX3CR1 (C-X3-C motif chemokine receptor 1)
- CXADR (CXADR cell adhesion molecule)
- DNAJB7 (DnaJ heat shock protein family (Hsp40) member B7)
- EIF2AK3 (eukaryotic translation initiation factor 2 alpha kinase 3)
- FLG (filaggrin)
- FMOD (fibromodulin)
- FYN (FYN proto-oncogene, Src family tyrosine kinase)
- HAX1 (HCLS1 associated protein X-1)
- ITGAE (integrin subunit alpha E)
- ITGB6 (integrin subunit beta 6)
- LPAR2 (lysophosphatidic acid receptor 2)
- LTBP1 (latent transforming growth factor beta binding protein 1)
- LUM (lumican)
- MAP3K1 (mitogen-activated protein kinase kinase kinase 1)
- MMP10 (matrix metallopeptidase 10)
- MMP13 (matrix metallopeptidase 13)
- MMP19 (matrix metallopeptidase 19)
- MMP26 (matrix metallopeptidase 26)
- MMP3 (matrix metallopeptidase 3)
- MMP7 (matrix metallopeptidase 7)
- MMP9 (matrix metallopeptidase 9)
- MX1 (MX dynamin like GTPase 1)
- PAK1 (p21 (RAC1) activated kinase 1)
- PTK2 (protein tyrosine kinase 2)
- RHOA (ras homolog family member A)
- RNGTT (RNA guanylyltransferase and 5'-phosphatase)
- S100A9 (S100 calcium binding protein A9)
- SMAD2 (SMAD family member 2)
- SMAD3 (SMAD family member 3)
- SMAD4 (SMAD family member 4)
- SNAP91 (synaptosome associated protein 91)
- SOS1 (SOS Ras/Rac guanine nucleotide exchange factor 1)
- SPP1 (secreted phosphoprotein 1)
- TGFB1 (transforming growth factor beta 1)
- TGFB3 (transforming growth factor beta 3)
- TGFBR2 (transforming growth factor beta receptor 2)
- TNC (tenascin C)
- TUBB4A (tubulin beta 4A class IVa)
- VTN (vitronectin)
